# squamous cell carcinoma

Organism: Rattus norvegicus
Source: Alliance of Genome Resources disease annotations
Evidence codes: IEA electronic annotation; IEP expression pattern

A carcinoma that derives from squamous epithelial cells.

Associated genes (44):
- Manf (mesencephalic astrocyte-derived neurotrophic factor): implicated via orthology, IEA based on MANF (Hsa)
- Kmt2c (lysine methyltransferase 2C): implicated via orthology, IEA based on KMT2C (Hsa)
- Nme1 (NME/NM23 nucleoside diphosphate kinase 1): marker via orthology, IEA based on NME1 (Hsa)
- Ripk1 (receptor interacting serine/threonine kinase 1): marker via orthology, IEA based on RIPK1 (Hsa)
- Ccne1 (cyclin E1): marker via orthology, IEA based on CCNE1 (Hsa)
- Ing3 (inhibitor of growth family, member 3): implicated via orthology, IEA based on YNG2 (Sce)
- Fhit (fragile histidine triad diadenosine triphosphatase): implicated via orthology, IEA based on FHIT (Hsa)
- Vdr (vitamin D receptor): implicated via orthology, IEA based on VDR (Hsa)
- Ccnd1 (cyclin D1): implicated via orthology, IEA based on CCND1 (Hsa)
- Wwox (WW domain-containing oxidoreductase): implicated via orthology, IEA based on WWOX (Hsa)
- Rnf6 (ring finger protein 6): implicated via orthology, IEA based on RNF6 (Hsa)
- Lzts1 (leucine zipper tumor suppressor 1): implicated via orthology, IEA based on LZTS1 (Hsa)
- Bcl2 (BCL2, apoptosis regulator): marker, IEP PMID:16309543
- Lta4h (leukotriene A4 hydrolase): marker, IEP PMID:17985342
- Tlr9 (toll-like receptor 9): marker via orthology, IEA based on TLR9 (Hsa)
- Il2 (interleukin 2): implicated via orthology, IEA based on IL2 (Hsa)
- Egr1 (early growth response 1): marker via orthology, IEA based on EGR1 (Hsa)
- Xrcc6 (X-ray repair cross complementing 6): marker via orthology, IEA based on XRCC6 (Hsa)
- Hrasl1 (HRas proto-oncogene, GTPase like 1): implicated via orthology, IEA based on HRAS (Hsa)
- Anxa1 (annexin A1): marker via orthology, IEA based on ANXA1 (Hsa)
- Ing2 (inhibitor of growth family, member 2): implicated via orthology, IEA based on YNG2 (Sce)
- Fgfr2 (fibroblast growth factor receptor 2): marker via orthology, IEA based on FGFR2 (Hsa)
- Mmp9 (matrix metallopeptidase 9): marker via orthology, IEA based on MMP9 (Hsa)
- Ctla4 (cytotoxic T-lymphocyte-associated protein 4): implicated via orthology, IEA based on CTLA4 (Hsa)
- Fgf7 (fibroblast growth factor 7): marker via orthology, IEA based on FGF7 (Hsa)
- Gstp1 (glutathione S-transferase pi 1): implicated via orthology, IEA based on GSTP1 (Hsa)
- Plau (plasminogen activator, urokinase): marker via orthology, IEA based on PLAU (Hsa)
- Stat3 (signal transducer and activator of transcription 3): implicated via orthology, IEA based on STAT3 (Hsa)
- Hras (HRas proto-oncogene, GTPase): implicated via orthology, IEA based on HRAS (Hsa)
- Oca2 (OCA2 melanosomal transmembrane protein): implicated via orthology, IEA based on OCA2 (Hsa)
- Cfh (complement factor H): marker via orthology, IEA based on CFH (Hsa)
- Tp53 (tumor protein p53): marker via orthology, IEA based on TP53 (Hsa)
- Rspo1 (R-spondin 1): implicated via orthology, IEA based on RSPO1 (Hsa)
- Sash1 (SAM and SH3 domain containing 1): implicated via orthology, IEA based on SASH1 (Hsa)
- Mmp2 (matrix metallopeptidase 2): marker via orthology, IEA based on MMP2 (Hsa)
- Dusp1 (dual specificity phosphatase 1): marker via orthology, IEA based on DUSP1 (Hsa)
- Ing1 (inhibitor of growth family, member 1): implicated via orthology, IEA based on ING1 (Hsa)
- Cdkn1a (cyclin-dependent kinase inhibitor 1A): marker via orthology, IEA based on CDKN1A (Hsa)
- Sox2 (SRY-box transcription factor 2): marker via orthology, IEA based on SOX2 (Hsa)
- Rpe65 (retinoid isomerohydrolase RPE65): marker via orthology, IEA based on RPE65 (Hsa)
- Mthfr (methylenetetrahydrofolate reductase): implicated via orthology, IEA based on MTHFR (Hsa)
- Irak1 (interleukin-1 receptor-associated kinase 1): implicated via orthology, IEA based on IRAK1 (Hsa)
- Cdkn2b (cyclin-dependent kinase inhibitor 2B): marker via orthology, IEA based on CDKN2B (Hsa)
- Xrcc5 (X-ray repair cross complementing 5): marker via orthology, IEA based on XRCC5 (Hsa)

Further genes annotated to more specific terms (294):
Mbd4, Fos, Ercc1, Wnt11, Cyp2c66, Fancl, Pbx3, Dnmt3b, Ptk2, Adar, Gsk3b, Clptm1l, Slc3a2, Ctnnb1, Msh2, Naip5, Cdc73, Ccr4, Mir155, Mir192, Ca12, Epb41l3, Dusp6, Timp2, Xpo1,
Ddx5, Erbb2, Ezh2, Mir127, Chrnb4, Sfnl1, Nlrp1a, Jak2, Lamc2, Calr, Foxp3, Tnf, Mmp14, Fap, Xrcc1, Setd2, Cyp2d3, Skp2, Gapdh, Fmr1, Ptch1, Ccnd2, Mcam, Dcc, Erbb4,
Nat3, Psmb9, Cycs, Hoxb7, Cyp2c24, Tet2, Cdk4, Sox30, Jak3, Slc1a5, E2f3, Mir21, Htra1, Rictor, Tgfbr1, Fgf9, Kdm4c, Chrna5, Krt16, Ttr, Bmp6, Tnfsf4, Slc7a11, Bsg, Mtus1,
Serpine1, Rad21, Cyp2d2, Fes, Mir9-3, Agap2, Jmjd6, Barhl2, Tert, Brinp2, Sult1a1, Birc3, Knstrn, Cbx8, Ptprt, Cdc25a, Bcl10, Cat, Col14a1, Fubp1, Azin1, Mir221, Fancc, Ccl12, Hp,
Fancm, Kmt2d, Chrna7, Bmi1, Ctcf, Ptpn13, Il10, Mir200b, Camk2n1, Mir497, Abl1, Fgfr4, Ccl2, Foxa1, Ehmt1, Mir154, Cdc25b, Fyn, Wt1, Atm, Birc5, Adam3, Erbb3, Gstm1, Mir20a,
Arid2, Prex2, Cycs-ps9, Gstm2, Cyp1b1, Cdc25c, Srsf1, Dock6, Birc2, Fancg, Smo, Mir222, Fancb, Cbx2, Flt3, Spen, Gpx1, Plcg1, Tnfaip3, Mir10a, Gja1, Hgf, Cdh1, Brca2, Tgfbr2,
Ifng, Cav2, Cxcr4, Fxr1, Rad52, Foxl2, Map2k4, Aldh1a1, Azgp1, Fat1, Runx3, Fgfr3, Il6, Pole, Smad3, Mgmt, Idh1, Jun, Tet3, Csf1r, Gpx3, Efnb2, Slc7a5, Brip1, Ncoa2,
Il7r, Kdm5b, Chaf1b, Src, Pdpn, Pten, Il1rl1, Cttn, Srsf2, Bax-ps2, Cdkn2a, Mir210, Sftpb, Mir31, Ccl22, Mir494, Pagr1, Traf7, Tp73, Tgfb2, H2ax, Nat2, Ddr2, Fosl2, Ddr1,
Sfn, Runx1, Bax, Tap2, Spink5, Jund, Il33, Dab2ip, Grb7, Nat1, Il13ra2, Axin1, Cblb, Met, Ehmt2, Fanci, Socs1, Tnfrsf10b, Dpp4, Fosl1, Ifitm1, Arpc1b, Xdh, E2f1, Daxx,
Tymp, Casp8, Bap1, Nlrp1b, Ada, Tnfrsf4, Mir187, Nf2, Fosb, Wrap53, Axin2, Cyp24a1, Arpc5, Fanca, Kdm6a, Tmbim6, Akt1, Gstt1, Cycsl2, Cd82, Atrx, Ephb4, Slc16a10, Kat2b, Cyp2d5,
Junb, Idh2, Cyp1a1, Zpbp2, Ehf, Bhlhe41, Cyp2c6, Adipoq, Brinp3, Bst2, Ercc6, Acod1, Setd5, Mcph1, Rela, Atp6v1c1, Acvr1b, Cyp2d4, Naip6, Ptger2, Prdx2, Krt7, Mir193a, Mir136, Fancf,
Frzb, Map3k1, Il1b, Fxr2, Bcl2l1, Brca1, Ctnnd1, Mlh1, Ptgis, Ptprj, Cyp2e1, Emx2, Runx2, Tap1, Xpc, Ogg1, Ccr2, Egfr, Cyp2c55

Identifier: DOID:1749
Synonyms: epidermoid carcinoma; malignant squamous cell tumor; planocellular carcinoma; SCC; squamous carcinoma; squamous carcinomas
Parent terms: is a carcinoma; is a squamous cell neoplasm
Child terms with annotated genes: pharynx squamous cell carcinoma (3); conjunctival squamous cell carcinoma (1); malignant mesothelioma (32); vulva squamous cell carcinoma (5); laryngeal squamous cell carcinoma (24); skin squamous cell carcinoma (7); bladder squamous cell carcinoma (1); cervical squamous cell carcinoma (24); esophagus squamous cell carcinoma (106); lung squamous cell carcinoma (61); adenosquamous carcinoma (4); head and neck squamous cell carcinoma (71); basaloid squamous cell carcinoma (1); maxillary sinus squamous cell carcinoma (1); Aerodigestive Tract Squamous Cell Carcinoma (174)
